# Lambdoid synostosis

Organism: Homo sapiens
Source: Enrichr library Rare Diseases GeneRIF Gene Lists
Set type: genes associated with a disease
Resource: https://www.ncbi.nlm.nih.gov/gene/about-generif

Genes (99):
- ADAMTSL4 (ADAMTS like 4)
- ALPL (alkaline phosphatase, biomineralization associated)
- ALX4 (ALX homeobox 4)
- ASXL1 (ASXL transcriptional regulator 1)
- ASXL3 (ASXL transcriptional regulator 3)
- B3GAT3 (beta-1,3-glucuronyltransferase 3)
- BBS9 (Bardet-Biedl syndrome 9)
- BCL6 (BCL6 transcription repressor)
- BCOR (BCL6 corepressor)
- BGLAP (bone gamma-carboxyglutamate protein)
- BMP2 (bone morphogenetic protein 2)
- BRAF (B-Raf proto-oncogene, serine/threonine kinase)
- CBL (Cbl proto-oncogene)
- CDC45 (cell division cycle 45)
- CHST3 (carbohydrate sulfotransferase 3)
- COL1A1 (collagen type I alpha 1 chain)
- COL3A1 (collagen type III alpha 1 chain)
- COLEC10 (collectin subfamily member 10)
- COLEC11 (collectin subfamily member 11)
- CYP1A2 (cytochrome P450 family 1 subfamily A member 2)
- CYP26B1 (cytochrome P450 family 26 subfamily B member 1)
- DMPK (DM1 protein kinase)
- DPH1 (diphthamide biosynthesis 1)
- EFNA4 (ephrin A4)
- EFNB1 (ephrin B1)
- ERBB2 (erb-b2 receptor tyrosine kinase 2)
- ERF (ETS2 repressor factor)
- FAM20C (FAM20C golgi associated secretory pathway kinase)
- FGF1 (fibroblast growth factor 1)
- FGF10 (fibroblast growth factor 10)
- FGF2 (fibroblast growth factor 2)
- FGF3 (fibroblast growth factor 3)
- FGF4 (fibroblast growth factor 4)
- FGF9 (fibroblast growth factor 9)
- FGFR1 (fibroblast growth factor receptor 1)
- FGFR2 (fibroblast growth factor receptor 2)
- FGFR3 (fibroblast growth factor receptor 3)
- FGFRL1 (fibroblast growth factor receptor like 1)
- FLNA (filamin A)
- FOSL1 (FOS like 1, AP-1 transcription factor subunit)
- FREM1 (FRAS1 related extracellular matrix 1)
- GCK (glucokinase)
- GLI3 (GLI family zinc finger 3)
- GPC3 (glypican 3)
- IFNL3 (interferon lambda 3)
- IFT122 (intraflagellar transport 122)
- IFT140 (intraflagellar transport 140)
- IFT172 (intraflagellar transport 172)
- IFT52 (intraflagellar transport 52)
- IGF1R (insulin like growth factor 1 receptor)
- IHH (Indian hedgehog signaling molecule)
- IL11 (interleukin 11)
- IL23R (interleukin 23 receptor)
- IRS1 (insulin receptor substrate 1)
- ITGA5 (integrin subunit alpha 5)
- JUN (Jun proto-oncogene, AP-1 transcription factor subunit)
- KAT6B (lysine acetyltransferase 6B)
- KLF1 (KLF transcription factor 1)
- KLHL7 (kelch like family member 7)
- KMT2D (lysine methyltransferase 2D)
- KRAS (KRas proto-oncogene, GTPase)
- LMX1B (LIM homeobox transcription factor 1 beta)
- MAP2K2 (mitogen-activated protein kinase kinase 2)
- MASP1 (MBL associated serine protease 1)
- MASP2 (MBL associated serine protease 2)
- MCPH1 (microcephalin 1)
- MEGF8 (multiple EGF like domains 8)
- MSX2 (msh homeobox 2)
- NELL1 (neural EGFL like 1)
- NFIA (nuclear factor I A)
- P4HB (prolyl 4-hydroxylase subunit beta)
- PDGFRA (platelet derived growth factor receptor alpha)
- PDLIM7 (PDZ and LIM domain 7)
- POLR1F (RNA polymerase I subunit F)
- POR (cytochrome p450 oxidoreductase)
- PTH2R (parathyroid hormone 2 receptor)
- PTPN11 (protein tyrosine phosphatase non-receptor type 11)
- RAB23 (RAB23, member RAS oncogene family)
- RBP4 (retinol binding protein 4)
- RECQL4 (RecQ like helicase 4)
- RUNX2 (RUNX family transcription factor 2)
- SATB2 (SATB homeobox 2)
- SEC24D (SEC24 homolog D, COPII component)
- SKI (SKI proto-oncogene)
- SLC25A24 (solute carrier family 25 member 24)
- SMAD6 (SMAD family member 6)
- SMC1A (structural maintenance of chromosomes 1A)
- SMO (smoothened, frizzled class receptor)
- SP7 (Sp7 transcription factor)
- SPAG17 (sperm associated antigen 17)
- TCF12 (transcription factor 12)
- TGFB1 (transforming growth factor beta 1)
- TNFRSF11B (TNF receptor superfamily member 11b)
- TP53 (tumor protein p53)
- TWIST1 (twist family bHLH transcription factor 1)
- WDR19 (WD repeat domain 19)
- WDR35 (WD repeat domain 35)
- WIF1 (Wnt inhibitory factor 1)
- ZIC1 (Zic family zinc finger 1)
